# cohesin unloader activity

Organism: Rattus norvegicus
Source: Gene Ontology annotations
Aspect: molecular function
Evidence codes: IBA biological aspect of ancestor

Facilitating a conformational change to unload a cohesin complex from sister chromatids.

Genes annotated directly (2):
- Pds5b (PDS5 cohesin associated factor B): enables, IBA
- Pds5a (PDS5 cohesin associated factor A): enables, IBA

Identifier: GO:0140670
Synonyms: cohesin unloading activity
Parent terms: is a catalytic activity, acting on DNA
